Set: Tubular Aggregate Myopathy
Species: Homo sapiens
Database: Enrichr library DisGeNET
Set type: genes associated with a disease
Resource: https://www.disgenet.org

Genes (36):
- MAPK3 (mitogen-activated protein kinase 3)
- SPEG (striated muscle enriched protein kinase)
- MYF6 (myogenic factor 6)
- MYC (MYC proto-oncogene, bHLH transcription factor)
- TPM2 (tropomyosin 2)
- TPM3 (tropomyosin 3)
- GATA1 (GATA binding protein 1)
- CDK2 (cyclin dependent kinase 2)
- CCDC78 (coiled-coil domain containing 78)
- SELENON (selenoprotein N)
- CREBBP (CREB binding lysine acetyltransferase)
- EGFR (epidermal growth factor receptor)
- ESR1 (estrogen receptor 1)
- VIM (vimentin)
- UCN3 (urocortin 3)
- TAM (Myeloproliferative syndrome, transient (transient abnormal)
- MTM1 (myotubularin 1)
- ACTA1 (actin alpha 1, skeletal muscle)
- MYH7 (myosin heavy chain 7)
- IGF1 (insulin like growth factor 1)
- ORAI1 (ORAI calcium release-activated calcium modulator 1)
- IL10 (interleukin 10)
- CYP2D6 (cytochrome P450 family 2 subfamily D member 6 (gene/pseudogene))
- ABCB1 (ATP binding cassette subfamily B member 1)
- BIN1 (bridging integrator 1)
- RYR1 (ryanodine receptor 1)
- SRC (SRC proto-oncogene, non-receptor tyrosine kinase)
- CHD7 (chromodomain helicase DNA binding protein 7)
- CUX1 (cut like homeobox 1)
- GFPT1 (glutamine--fructose-6-phosphate transaminase 1)
- CASQ1 (calsequestrin 1)
- STIM1 (stromal interaction molecule 1)
- TBC1D9 (TBC1 domain family member 9)
- MTMR14 (myotubularin related protein 14)
- VEGFA (vascular endothelial growth factor A)
- DNM2 (dynamin 2)
